# Colonic Neoplasms

Organism: Homo sapiens
Source: Enrichr library GeDiPNet 2023
Set type: genes associated with a disease
Resource: http://gedipnet.bicnirrh.res.in/

Genes (363):
DOCK3, CDH1, OBI1-AS1, BRCA2, TAGLN, SLC16A1, CTNNB1, FAM193A, FRY, CHRDL2, OXT, HHIP, LINC00511, CACNA2D1, ZNF827, LRIG1, GUCY1A1, FGFR2, IFNG, MSH3, TUBA1C, POLD3, ACOXL, KDM1A, LIMA1,
OR1J2, NTHL1, PMS2, VEGFA, SBF2, LINC01173, GAST, FMN1, CRTC3, MDM2, PALLD, EPCAM, MIR223, TMBIM1, AXIN2, FAN1, FKBP5, CXCL10, CRYAB, PCNA, ALOX12B, SDHC, BMPR1A, TRMT11, PCAT1,
SEMA4A, A2M, FBP1, S100A9, BAK1, L1TD1, CYP26A1, TP53BP1, GPATCH1, ICAM1, EGFR, CEP57, MTHFR, RPS19, MSH2, MAMSTR, WT1, TFEB, PRKN, CHD1, WWOX, AAGAB, VTI1A, RTEL1, FEN1,
GATA3, UTP23, LAMC1, BIRC5, XAF1, GSTM5, SHROOM2, CP, PDGFRA, PROM1, BAALC, HES1, BUB1B, MAP2K3, CCAT1, RAD54B, KLF5, SDHA, IL1B, MIR98, MECOM, CDKN2A, PREX1, HSPB1, ALOX5,
PCNX1, NOS1, MYNN, PITX1-AS1, KRT8, SLC5A8, BRAF, TMEM238L, BICC1, POU2AF2, SERPINB5, PRKAR1A, ZMIZ1-AS1, CCL20, MACIR, HSPA12A, EPHA5, TYMS, SULT1A1, RCOR1, CCAT2, RNF4, ACTG2, TRPC6, CCNH,
SLC22A3, MYO16, ERAP1, ATF1, LPL, ETV6, IGFBP1, CUBN, LEF1, DRG1, CHEK2, TANC1, KIT, GAP43, PLCH1, S100A4, RETREG3, MZF1, LSAMP, KCNH2, TNF, RHPN2, TPM3, CLEC3A, MYC,
LRP1-AS, TRIP13, SPSB2, MZF1-AS1, SLC6A18, RFC1, IL1RN, LINC01121, NOX4, NFKB1, ERBB2, RALY, CYP17A1, DENND5B, NOS2, BUB3, LRP1, CBR1, MAOB, GARRE1, FADS2, GRIK2, TMEM220-AS1, LTF, FBXO11,
IL32, COL14A1, CBLN2, TNS3, RAD51B, RNF34, ACTR1B, TP63, TMTC1, LINC00446, NXN, COLCA1, PTGS2, BRIP1, PIK3CA, SLC22A1, STK11, SLCO1B3, MLH3, SDHB, RTEL1-TNFRSF6B, NOTCH1, LINC01475, PLCB1, HLA-B,
MLH1, UMPS, MCM2, NOX1, CFAP44, TP53, KCNIP4, SH2B3, PTPRJ, CDH3, EIF4ENIF1, MMP7, CABLES2, ASCL2, ACTRT3, PRR5-ARHGAP8, GNAS, MACF1, MMP2, ECT2L, SLC25A26, GREM1, RELA, FZD2, ZBTB20,
PCP4, CKM, PALB2, GBA1LP, TDP2, SERTAD1, BMP4, PIGU, CCND2, ALDH1B1, BABAM1, YBX1, ERBB3, LGR5, SPARC, SCAF8, EDN1, ITIH4, BCL2, ODC1, MMP12, NOTCH4, CCND2-AS1, TCF7L2, PTEN,
DMBT1, KRAS, CCND1, MUTYH, ITGA7, ELOVL5, MKI67, HLA-F, PPP1R21, FAM182A, TOX2, HSBP1P2, GNG12, DCBLD1, TTC22, SRC, BUB1, LRG1, APC, TCF19, SMAD6, BRD4, STAT3, POU5F1B, HNF1B,
SOD2, MAP2K6, JUN, MTX1, HOXB13, RPS20, PLEKHG6, TMEM258, LAMA5, RECK, ATXN2, DNMT1, TGFBR2, CASC8, POU2AF3, MTOR, PTPN12, SLC2A1, F5, TNFSF10, PPARG, PMS1, ZMIZ1, HERC2, EIF3I,
BTBD9, RHOJ, COL4A2, KDM5B, DIP2B, LINC01500, RIPOR3, SLCO2A1, SLC19A1, GCG, SMAD9, SH3KBP1, NDRG2, DPYD, SMAD7, MMP9, DEFA5, BOC, RNGTT, POLB, BAP1, TNFRSF10A, PARP4, TYMP, ATP7A,
TNFRSF9, BECN1, MINPP1, SYMPK, CRTC3-AS1, TBX3, FOXE1, HABP2, ACTA2, USHBP1, BAALC-AS1, HSPA2, GPR143, SMAD4, CDKN2B-AS1, BAX, SMAD3, LEP, DRC8, PTP4A3, BMP5, NEK10, MYRF, TET2, TENM3-AS1,
PNKD, MEP1A, HMGCS2, LPAR1, FOLR1, CDKN1A, MSH6, KCNH1, IGF2, EOMES, BRCA1, SLC22A16, CDX2
